# glycine-gated chloride ion channel activity

Organism: Bos taurus
Source: Gene Ontology annotations
Aspect: molecular function
Evidence codes: IEA electronic annotation

Enables the transmembrane transfer of a chloride ion by a channel that opens when glycine has been bound by the channel complex or one of its constituent parts.

Genes annotated directly (1):
- GLRA3 (glycine receptor alpha 3): enables, IEA

Identifier: GO:0022852
Parent terms: is a chloride channel activity; is a transmitter-gated monoatomic ion channel activity; is a ligand-gated monoatomic anion channel activity
